normal replication fork processing
Schizosaccharomyces pombe, PomBase single-locus phenotype annotations

A cell phenotype observed in the vegetative growth phase of the life cycle in which replication fork processing is normal (i.e. indistinguishable from wild type). Replication fork processing is process in which a DNA replication fork that has stalled (due to DNA damage, DNA secondary structure, bound proteins, dNTP shortage, or other causes) is repaired and replication is restarted.

Identifier: FYPO:0007254
Synonyms: normal collapsed replication fork processing; normal recovery from replication fork arrest; normal recovery from replication fork stalling; normal replication fork processing during vegetative growth
Parent terms: is a normal cellular process during vegetative growth; is a DNA metabolism phenotype during vegetative growth
Child terms with annotated genes: normal replication fork colocalization with nuclear pore complex (10)

Genes whose perturbation gives this phenotype (2):
- fft3 (protein Fft3): fft3-K418R (amino_acid_mutation, Not assayed or wild type, gel electrophoresis) PMID:31575705
- pku70 (Ku domain protein Pku70): pku70delta (deletion, Other) PMID:33568651

Further genes annotated to more specific terms (10):
exo1 nup124 nup131 nup132 nup60 nup61 pmt3 rpn10 slx8 ulp1
